NDST4 (Homo sapiens): relations recorded in curated interaction databases

NDST4 interacts with FAM3C (BioGRID) [PMID 33961781]; GNPTAB (BioGRID) [PMID 33961781]; IGF2R (BioGRID) [PMID 33961781]; NDST1 (BioGRID) [PMID 33961781]; NDST3 (BioGRID) [PMID 33961781]; NPM1 (IntAct/BioGRID) [PMID 30021884]; RARA (BioGRID) [PMID 30021884].